Organism: Danio rerio
Source: Gene Ontology annotations
Aspect: biological process
Evidence codes: IBA biological aspect of ancestor

Genes annotated directly (1):
- tirap (toll-interleukin 1 receptor (TIR) domain containing adaptor protein): involved in, IBA

GO term: positive regulation of chemokine (C-X-C motif) ligand 2 production
Any process that activates or increases the frequency, rate or extent of chemokine (C-X-C motif) ligand 2 production.
Identifier: GO:2000343
Synonyms: positive regulation of CCL2 secretion; positive regulation of CXCL2 production; positive regulation of MIP-2 production; positive regulation of MIP2 production; positive regulation of SCYB2 production
Parent terms: is a positive regulation of chemokine production; is a regulation of chemokine (C-X-C motif) ligand 2 production
Regulates: positively regulates chemokine (C-X-C motif) ligand 2 production
